Organism: Rattus norvegicus
Source: Rat Genome Database disease ontology annotations
Evidence codes: ISO sequence orthology

Genes annotated directly (1):
- Tprkb (Tp53rk binding protein): ISO from OMIM; ISO from ClinVar PMID:25741868

Disease: Galloway-Mowat syndrome 5
A Galloway-Mowat syndrome that has material basis in homozygous mutation in the TPRKB gene on chromosome 2p13.
Identifier: DOID:0080247
Synonyms: GAMOS5; TPRKB-RELATED DISORDER
Parent terms: is a Galloway-Mowat syndrome
